# PD226264

Organism: Homo sapiens
Source: Probes & Drugs

Targets (4):
- MAPT (microtubule associated protein tau): biochemical pActivity 4.7
- ALDH1A1 (aldehyde dehydrogenase 1 family member A1): biochemical pActivity 4.4
- RORC (RAR related orphan receptor C): biochemical pActivity 4.45
- LMNA (lamin A/C): biochemical pActivity 4.65
